Hemangiomatosis familial pulmonary capillary
Homo sapiens, Enrichr library Rare Diseases AutoRIF ARCHS4 Predictions

Set type: genes associated with a disease
Resource: https://amp.pharm.mssm.edu/geneshot/

Genes (200):
ABCB11, ABCG8, ABLIM3, ACO1, ACOT12, ACOX2, ACSM2A, ACSM2B, ACSM5, ADAMTS2, ADGRA2, ADH1A, ADH1B, ADH4, ADH6, AFM, AGXT, AGXT2, AKR1C4, ALB, ALDH4A1, AMBP, ANG, ANGPTL3, AOX1,
APCS, APOA5, APOC3, APOC4-APOC2, APOF, APOH, ARG1, ATRN, BAAT, BHMT2, BOK, C1R, C1S, C3, C3P1, C4A, C4B, C4BPA, C5, C6, C8A, C8B, C9, CALD1, CAV2,
CAVIN1, CDC42BPB, CDH11, CDH5, CFB, CFH, CFHR2, CFHR3, CFHR4, CFHR5, CFI, CKAP4, COL16A1, COL18A1, COL4A2, COL5A1, COL5A2, COL6A1, COL6A3, CPB2, CRIM1, CYP2A6, CYP2C8, CYP2C9, CYP2E1,
CYP4A11, CYP4A22, CYP8B1, DDR2, DPYS, EFEMP1, EFEMP2, EHD2, EHHADH, EPAS1, EPHX1, EVC, EXT1, F11, F13B, F2, F7, F9, FAM114A1, FBN1, FCN2, FCN3, FGA, FGB, FGG,
FGL1, FKBP9, FMO3, FN1, FRMD6, FSTL1, FTCD, FZD4, GLYAT, GNG12, GYS2, H6PD, HAO1, HAO2, HDLBP, HEG1, HGD, HGFAC, HPD, HPN, HPR, HPX, HRG, HSD17B6, HSPG2,
IL6ST, INHBC, ITGB1, ITIH1, ITIH3, ITIH4, JCAD, KANK2, KIRREL1, KNG1, LAMA4, LAMB1, LAMB2, LAMC1, LPA, LRP1, LTBP2, MAT1A, MBL2, MCAM, MTND4P20, MYO1B, MYO1C, NDST1, NID1,
NNMT, OAF, ORM1, ORM2, OTC, PALM2AKAP2, PARVA, PDGFRB, PLG, PLGLB2, PON1, PROC, PTPRB, PXDC1, PXDN, RGN, RP4-608O15.3, RP5-966M1.6, RRBP1, SAA4, SEC16B, SERPINA4, SERPINC1, SERPINF2, SERPING1,
SERPINH1, SH3PXD2A, SLC12A4, SLC22A1, SLC22A7, SLC25A47, SLC2A2, SLC39A14, SLCO1B1, SPARC, SPTBN1, TAT, TDO2, TGFBR2, THBS1, TIMP2, TNS2, TRAM2, TSPAN9, UGT1A4, UGT2B10, UGT2B4, UGT2B7, UROC1, VTN
